# PD233964

Organism: Homo sapiens
Source: Probes & Drugs

Targets (6):
- PSMD14 (proteasome 26S subunit, non-ATPase 14): biochemical pActivity 4.59
- F2 (coagulation factor II, thrombin): biochemical pActivity 4.58
- RORC (RAR related orphan receptor C): biochemical pActivity 6.22
- THRB (thyroid hormone receptor beta): biochemical pActivity 4.15
- GAA (alpha glucosidase): biochemical pActivity 4.65
- KDM4E (lysine demethylase 4E): biochemical pActivity 4.6
